Organism: Homo sapiens
Source: Harmonizome
Statements describing functions of genes distilled from biomedical publications

## mir2103p
Genes: MIR210, MIR485

## blepharophimosis
Genes: CRYAA, FOXL2, PISRT1

## hydroxymethyltransferase
Genes: MTR, MTRR, SHMT1, TYMS

## immunoproliferative
Genes: BCL6, SDC1, TP53

## turbinates
Genes: BCL2, HRAS, IL17RA, NOS1, NOS2, NOS3

## sight
Genes: HIF1A, LIG4, XRCC4

## pulmonale
Genes: AGER, FGF2, SELENON

## kazal
Genes: ITGB1, MIR27A, RECK, SPINK1

## iiic
Genes: DEDD, DEDD2, FGFR2, HGSNAT, NCAM1, WWP2

## myhc2a
Genes: MYH2, MYH4

## azithromycin
A macrolide antibiotic useful for the treatment of bacterial infections. (Chemical Entities of Biological Interest Ontology, CHEBI_2955)
Genes: CXCL8, IL6

## npl4
Genes: RBCK1, VCP

## eb2
Genes: EFNB2, MAPRE1, MAPRE2, MAPRE3

## hypochromic
Genes: SLC11A2, TF

## t567
Genes: EZR, ITGB1

## p053
Genes: CXCL8, IL6

## s226
Genes: NCOA2, NR3C1

## sagittal
Genes: BBS9, BMP2, CYP19A1, FGFR2

## winchester
Genes: MMP14, MMP2

## osteoarthropathy
Genes: HPGD, SLCO2A1, TNFSF11, TRPV4

## shhassociated
Genes: SHH, SOX2

## asialoglycoprotein
Genes: ASGR1, ASGR2, F7, PLAU

## nondystrophic
Genes: CLCN1, G6PC3, NOS1, SCN4A

## adduction
Genes: ALB, CUL3, GLO1, KEAP1, STK11

## areolar
Genes: GUCY2D, PRPH2, TMEM107

## seca
Genes: ITGB3, TTN

## fluconazole
A member of the class of triazoles that is propan-2-ol substituted at position 1 and 3 by 1H-1,2,4-triazol-1-yl groups and at position 2 by a 2,4-difluorophenyl group. It has been shown to exhibit antifungal activity. (Chemical Entities of Biological Interest Ontology, CHEBI_46081)
Genes: ABCB1, ADH1A, CYP3A4, CYP3A5

## tnfsignaling
Genes: MAP3K5, TNF

## sgii
Genes: KLK3, SCG2, SCG3, SEMG1, SEMG2

## mir99
Genes: CAMTA1, KLK3, MIR100, MIR99A, MIR99B, SMARCA5


Collection: GeneRIF Biological Term Annotations
